Organism: Mus musculus
Source: DIANA-TarBase v9

Targets supported by HITS-CLIP (30):
- 2510039O18Rik (RIKEN cDNA 2510039O18 gene)
- Agpat1 (1-acylglycerol-3-phosphate O-acyltransferase 1)
- Atp2a2 (ATPase, Ca++ transporting, cardiac muscle, slow twitch 2)
- Cdc6 (cell division cycle 6)
- Chaf1a (chromatin assembly factor 1, subunit A)
- Chd1 (chromodomain helicase DNA binding protein 1)
- Dhx15 (DEAH-box helicase 15)
- Dusp10 (dual specificity phosphatase 10)
- Eps15 (EGFR pathway substrate 15)
- Fam117b (family with sequence similarity 117, member B)
- Focad (focadhesin)
- Gna11 (guanine nucleotide binding protein, alpha 11)
- Grk2 (G protein-coupled receptor kinase 2)
- Gtf2f1 (general transcription factor IIF, polypeptide 1)
- Inppl1 (inositol polyphosphate phosphatase-like 1)
- Insr (insulin receptor)
- Macroh2a1 (macroH2A.1 histone)
- Mark3 (MAP/microtubule affinity regulating kinase 3)
- Med31 (mediator complex subunit 31)
- Nbeal2 (neurobeachin-like 2)
- Ranbp2 (RAN binding protein 2)
- Rreb1 (ras responsive element binding protein 1)
- Slc9a1 (solute carrier family 9 (sodium/hydrogen exchanger), member 1)
- Tfrc (transferrin receptor)
- Tgfbr2 (transforming growth factor, beta receptor II)
- Tial1 (Tia1 cytotoxic granule-associated RNA binding protein-like 1)
- Trio (triple functional domain (PTPRF interacting))
- Ttll12 (tubulin tyrosine ligase-like family, member 12)
- Ube2z (ubiquitin-conjugating enzyme E2Z)
- Vezt (vezatin, adherens junctions transmembrane protein)

microRNA: mmu-miR-6516-3p
